DBX2 (developing brain homeobox 2)
Homo sapiens, ChEA3 tissue library, lung

Content: genes co-expressed with the factor in samples of this tissue

Co-expressed genes (300):
EIF2AP4, SLC25A51P1, NEFHP1, NXNP1, BRWD1P1, OR4C11, PDYN, RP11-220H4.2, CTD-2503O16.3, RP11-56L13.4, OPALIN, MTND4P31, MRPL57P7, SEPTIN14P1, ODF1, C1orf185, ADIG, RP1-57E3.1, RP11-676F20.2, RP13-644M16.3, RP1-13D10.5, RPSAP67, OR56B3P, RP11-118N24.2, RP11-781M16.1,
CTD-2293H3.3, RP1-172I22.1, RP4-539M6.18, CHTF8P1, SSU72P6, RP11-98D18.7, RP11-131K17.1, RP11-609L3.2, RP11-1166P10.7, GS1-111G14.1, OR5M8, S100A7P3, RP11-294J22.5, RP11-219H23.1, CT47A12, RP11-550A9.1, RPL26P31, OR5B17, DHRS7C, EIF4A1P8, MTND3P1, FGF3, IZUMO3, RPS23P10, RPL27P12,
BTN1A1, NDUFA3P4, SALL4P2, RP11-9G10.1, RP11-61D1.3, DUX4L46, METTL21AP1, PTCD2P2, MTCO1P17, RP11-407P18.1, LRIT1, TUBA3GP, ANHX, CTC-429C10.7, VN1R96P, RP11-536C10.20, RP11-640N20.8, RESP18, RP11-159H20.3, SPPL2C, TRIM49D2, RP11-265D19.8, RP11-521C20.1, OR2M5, RP11-774G5.1,
PPP1R26P4, OR4C14P, TGM7, AP000563.2, RP11-56P9.11, RP11-119H12.3, OR6B2, NMNAT1P2, MBD3L2, UGT2B24P, REXO1L5P, MTND4P34, RP11-983G14.5, OSBPL9P4, RP11-614F17.1, RP11-748H22.1, FAM47B, MTND4P33, CEACAM18, KCNMB3P1, SPMIP7, AC018634.9, HMGB1P32, TRIM60P19, RP11-44N12.4,
RP11-368M16.10, ZNF648, CICP18, OR1S2, RP11-810K23.10, RP11-775A1.2, OR2X1P, SSX6P, OR10V2P, OR11H6, BTBD10P2, FAF2P1, RP11-351E7.2, C7orf33, CACNA1S, RP11-59E19.3, UBTFL5, AGGF1P1, RBMXL3, HNRNPCP9, DLEC1P1, RP11-436P7.2, OR11K2P, MTND1P31, BSNDP4,
NYX, ZNF285CP, MTCYBP29, HNRNPA1P19, CRYAA, SLC10A5P1, RP11-382F24.1, GPRASP3P1, MRGPRX4, MTND5P23, RP11-659P15.2, OR4A43P, RP13-977E11.1, MTCO1P4, AC115283.1, CENPUP1, ICE2P2, AP001425.14, BCAS2P1, PDGFA, OR6X1, RP4-614C10.3, SAPCD2P4, RFC3P1, RP11-60C6.3,
CTC-235G5.2, TRPC7, SLC66A2P1, RP11-707M1.9, CH507-236L23.4, RP3-492P14.2, RPL19P13, AC079776.6, VN1R70P, SLC35G3, RP11-335L23.2, RP11-589F4.2, CTD-2564P9.3, CSHL1, CHST5, PRSS58, OR4C9P, OR4A46P, RP11-296C13.1, AC007115.3, RNASEH2B, RP11-603B13.1, FAM90A6P, RP11-983G14.2, AC063976.1,
OR5L2, SCGB1D1, RP11-651J20.1, OR4A18P, OR52E6, TMIGD1, EXTL2P1, HSPD1P3, RP11-80F22.8, IGHEP1, AC012075.1, CLDN17, TACC1P1, RP4-555N2.4, MMP26, USP17L18, ACTRT1, LAMTOR3P2, AC006022.4, EEF1DP8, AC062016.3, AC073135.2, OR4G1P, SETP15, ANKRD26P2,
RAB42P1, RP11-127H13.1, KRTAP29-1, RP11-51C14.1, MTND2P11, ST13P14, CIR1P1, TOPAZ1, FAM47C, OR6C5P, OR6P1, KRTAP4-6, RP11-449H3.1, RP11-321E2.2, TMCO5A, OR1G1, AE000658.30, RAC1P8, SSU72L2, TRIM43CP, RPS2P25, RP11-278L15.3, OR9L1P, ST13P20, CCDC166,
OR11H4, ARHGAP42P3, MTND5P11, RPL23AP47, KRTAP12-2, CCNB2P1, CTC-344H19.6, UGT2B25P, MS4A12, DCLK3, LL0XNC01-221F2.2, RP11-769N21.2, SLITRK2, RP3-347M6.2, VN1R31P, RP11-68L18.2, MAPKAPK5P1, RP11-807H22.5, PRLHR, CKAP2P1, RP11-24M17.5, RP1-272E8.2, PDE4DIPP1, OR10A2, OR2M4,
RP11-314A15.2, RP11-158N24.1, OR4A4P, RP11-554D14.1, RP11-641C17.4, UGT2B26P, RP11-731C17.1, ERC2, PABPC1P7, TRIM58, AC092646.1, RPL14P5, PTGIR, ASNSP6, RP11-107P7.2, FAM166AP1, CLEC2L, POM121L8P, SPATA31D5P, OR9A1P, SLC4A9, GXYLT1P6, MGAT2P2, RP11-613G13.1, RP13-359K18.1,
MYCLP2, OR51A1P, GABRR3, AC000362.1, TP53TG3E, DRD5P2, CYP11B2, MORC1, OR4V1P, PAGE4, MTATP6P30, RP11-113I24.1, XIRP2, MTND4P2, MTCYBP15, LANCL3, RP3-468B3.4, PHB1P17, RP11-366N18.2, CTD-2336H13.1, PAX5, SLC8A3, RP11-810K23.6, AC073055.2, GLRA2
